extracellular vesicular exosome
Homo sapiens, Harmonizome dataset COMPARTMENTS Curated Protein Localization Evidence Scores

A membrane-bounded vesicle that is released into the extracellular region by fusion of the limiting endosomal membrane of a multivesicular body with the plasma membrane. (Gene Ontology, GO_0070062)

Set type: cellular component
Association: protein-cellular component associations by integrating evidence from manual literature curation
Measurement: association by literature curation

Genes (1643):
ITGA4 ITGAV ITGAM IGF2R ART3 UPK2 CFH CFI CFD CFB PRKAR2A PRKAR2B ITGA2B CHMP5 ALPL VMO1 NPC2 DAG1 PSMB2 MB ITCH CHMP4B SYT7 IGKV1-17 SMPD1
ENO1 ENO3 LRRN4 DNPH1 PPT1 ADAM15 FAM151A PGLS VPS28 TMC5 LAMB1 LAMB2 ADSS2 CPN2 KRT31 KRT32 KRT35 KRT37 KRT36 TIMP1 C4B AHRR MACROH2A2 BHMT FTL
PLA2G2A CYFIP1 CYFIP2 REG1A REG1B IGKV2-30 SERPINB9 SERPINB8 SERPINB1 SERPINB6 GLIPR2 ACTN2 ACTN1 ACTN4 EZR GDI2 QPCT LGMN ACTR3B KRT33B APEH STOM PBLD ORM1 ORM2
RAB27A RAB27B DCXR PAM FLRT2 AKR7A2 AKR7A3 CAB39 DEFA1B YBX1 UBA52 NID2 NID1 IGLL5 HSPD1 WWP2 WWP1 TPI1 PRTN3 CTSH CTSL CTSA CTSB CTSC CTSD
CTSG CTSZ UBA1 GNS LYZ LYN USP14 RETN SI DEFA3 DEFA1 GSTA5 GSTA1 GSTA2 GSTA3 PROS1 GDPD3 BASP1 YWHAQ YWHAH YWHAB YWHAG YWHAE PLD3 PPIC
PPIB PPIA PIP TF IGKV3-11 BROX MXRA8 ITGB1 ITGB5 FGG FGA FGB CEL ABCB1 ABCB4 LRP2 C8A C8B C8G SERPINI1 SERPINI2 TOM1L2 LRRC15 PEF1 PRPH
MUC4 CRISPLD2 CRISPLD1 KLK2 KLK3 FAM168B UGDH GALNS ENO2 GLO1 COL1A2 COL6A1 KLK11 EMILIN1 P2RX4 CAPZA2 CAPZA1 CPVL PCDH12 CHI3L1 SEC14L3 SEC14L2 KRT6C KRT6A COMP
COMT LTA4H AKR1B1 DSC2 DSC1 SOD2 SOD3 SOD1 VWA1 ISLR SERPINA3 SERPINA4 SERPINA5 SERPINA6 PPIAL4A RAB5C RAB5B OSCAR TMBIM1 GLG1 ENTPD2 PROCR STAMBP SMR3B RNASET2
PEBP1 PEBP4 CD248 APOC3 PGK2 PGK1 CDH11 CDH13 CDH15 CREG1 CDH16 PCMT1 NPHS2 BAIAP2L1 HNRNPK FASN HNRNPM CD55 CD59 H4C3 H4C2 H4C1 H4C6 H4C5 H4C4
H4C12 H4C11 H4C9 H4C8 H4C13 OTUB1 HSPG2 HPX HPN FBP1 EEF1G ADAM9 IGFALS SEBOX TBC1D10A IGHG4 IGHG1 IGHG2 IGHG3 BPIFB2 ACO1 WFDC2 ITM2B VPS25 PHGDH
F12 LCN2 CDHR2 CDHR5 GLOD4 QDPR HSPA1B HSPA1A CLTCL1 CRTAC1 PRSS8 MAT2B AQP2 ACTC1 FTH1 S100A11 CACNA2D1 TNXB GSTT2B KRT38 FLNA PLBD2 TUBB CST6 GP5
GP6 GP2 MAN1A1 ATIC MAN2A1 SLURP1 COL18A1 PTTG1IP PLAU PLAA B2M PSAP RBMXL1 PNP IGFBP2 IGFBP7 CLIC1 PPIAL4C IGLV1-51 PLSCR1 PRKACA PRKACB GNA14 GNA13 GNA11
MFGE8 SEMG1 SEMG2 TMEM132A ATP6V0A1 ATP5F1A NANS BDH2 KRT3 KRT2 KRT1 KRT7 KRT9 KRT8 SPTBN4 CHMP2B CHMP2A H2AZ2 H2AX MACROH2A1 H2AZ1 PEDS1-UBE2V1 H2AJ BAIAP2 GP1BA
GLB1 EDIL3 UBE2D2 UBE2D3 APOD APOE APOB APOH LGALS3BP HP AXL PMP2 TTYH3 DES ACE ATP5F1B NHERF2 NHERF1 CPM CPE CPQ KRT13 KRT10 ALDH1L2 ALDH1L1
GNG7 GNG4 SERPIND1 OMD B4GALT1 SULT2B1 PPP2R1B HSPB1 CSPG4 PEDS1 SCGB1A1 ALAD ELANE PDCD10 IGKC ACLY ARL15 ACTR1B ACTR1A CD177 QSOX1 AGRN CANX PTPA PTGDS
C1RL MME ALOX15B ENDOD1 ADIRF AHCY EPX SCPEP1 NME2P1 CMPK1 ACTR3C POTEJ POTEI POTEF SFN ACTB MGAT1 MGAT5 MMP9 MMP7 SHMT1 WARS1 MAN2B2 MAN2B1 FSTL1
UBB UBC AKR1A1 H2AC25 HSP90AB2P VCAM1 APRT AQP1 LCP1 PKM NAPRT LAMP2 LAMP1 ASAH1 CETP BCAS1 PABPC1L CD81 CD86 RTN4RL1 RTN4RL2 SYTL1 TKT CIB1 ATP6V0D1
PSMA2 PSMA1 PSMA7 PSMA8 MEGF8 GSTP1 CAPZB GSTO1 TTC38 TGM2 TGM4 RALB RALA SGSH VPS37D VPS37C VPS37B GUCA2B COL12A1 CBR1 ANXA1 ANXA3 ANXA2 ANXA5 ANXA4
ANXA7 ANXA6 PYGB PYGL PYGM PGM1 PGM2 SHBG VPS36 NEDD4L THY1 ANGPTL6 ANGPTL2 GPRC5A GPRC5C AHSG PFN1 AZU1 GATM GNB4 GNB1 GNB3 GNB2 IGKV2-28 IL18BP
RPE RP2 SERPINC1 CLN5 FLNB SIAE PXDN NPEPPS RAB7A EFEMP1 EFEMP2 TXN ANPEP GGH PGAP6 PRCP DDAH1 DDAH2 GALNT7 KIF12 NAGLU SELENBP1 SNX18 ICAM1 CTDSP1
SPINT1 APOA1 DBI PRG2 PRDX6 PRDX5 PRDX2 PRDX1 MMRN2 CSTB CD38 UEVLD SORD FCGR3A FCGR3B ALDH1A1 ALDH1A3 RBP4 CHTF8 GPRC5B FAT4 RHOJ RHOG ESD NPR3
HRG IGHA2 IGHA1 TLN1 PROM2 RNASE1 RNASE2 TXNDC17 CNDP2 FLOT1 FLOT2 PLA2G15 FOLH1 COTL1 EPHB4 LYPLA1 STEAP4 SPON2 IGLC1 IGLC3 ITIH1 ITIH3 ITIH2 ITIH4 GMPPA
TPP1 MYL6 PALS1 GSTT2 LDHC CAND1 ASS1 SPR SPPL2A GRN TMC4 UBE2NL RAC2 RAC3 RAC1 VCP MYO1D MYO1C LGALS3 LGALS1 JCHAIN CAP1 CAPG MPO MPI
ADH5 IL6ST PPP1R7 ACAT1 ACAT2 BHMT2 B3GNT1 B3GNT8 FN1 KRT75 KRT74 KRT77 KRT76 KRT71 KRT73 KRT72 KRT79 NT5C NT5E GNAQ GNAS GNAL SLC44A2 SLC44A4 C1R
HBB HBZ ACTR3 ACTR2 IDUA NAPB NAPA COL15A1 S100A9 S100A8 GNG12 LUM SMS SMO RTN4R F2 MON2 F9 CHL1 ACT A1BG IGHM KLKB1 CPB2 CR1
GPD1L CD63 PSCA DNASE1 G6PD PPIAL4D SERPINF1 SERPINF2 CUBN MINPP1 GANAB SPP1 MYL6B RAB2A RAB2B RAB21 NQO2 ARRDC1 CCT6A CANT1 GBA1 GAPDH SLC3A2 H4C16 ABHD14A
PLPP1 GPI PPT2 SARS1 EPS8 CA4 UBE2N HDHD2 EIF6 SUSD2 PATJ C16orf89 SLC5A10 SDCBP DNASE2 MITD1 GPLD1 CAT ARSA ARSB HEXA CA1 HEXB RBMX OGN
FBLN1 FBLN5 SEMA5A TGFBI CRYL1 CORO1B CORO1A WASF2 WASF3 YWHAZ PAPPA2 NAGA FOLH1B CCT2 CCT3 CCT4 UBE2V2 LBP ATP1B1 FABP4 FABP5 FABP3 PGAM1 AKR1C1 IGLV3-19
NEU1 TUBB6 TUBB1 SH3BGRL3 OLFM4 LRG1 MSN LILRB4 CDC42 FETUB EPHX2 APOA4 APOA2 LYVE1 NME1-NME2 IGKV2-40 HBA1 MUC5B RAP2B LRRC57 FAM3C TUBB4B IGKV1-5 NME1 NME2
FREM2 GSTM2 GSTM3 FCGBP ATP8A1 UMOD AFM AZGP1 SCARB2 NIBAN1 NIBAN2 DYNC1H1 PZP DDT LAMC1 PCBD1 MDH2 MDH1 KRT28 KRT26 KRT27 KRT24 KRT25 HYAL1 DPEP1
SERPINE1 C4A C11orf52 BKGD KPNB1 HGD CILP RAB10 NAXE GAA CPNE8 PON1 CPNE3 CPNE2 UGP2 NECTIN2 NECTIN4 EHD4 EHD1 MUC1 CRB2 TSG101 FGL2 PGAM4 PGAM2
FABP1 AKR1C4 EPS8L1 EPS8L2 BTD HSP90AA4P CAMP TXNDC5 SPINK1 AKR1C3 H2AC17 H2AC16 H2AC13 H2AC12 H2AC15 H2AC14 H2AC8 H2AC7 H2AC11 H2AC1 H2AC6 H2AC4 RHOQ CD14 ENPEP
RHOF H4C15 H4C14 FUCA1 FUCA2 SERPINA10 FIGNL1 CLU KNG1 LMAN2 ACTG1 ACTG2 SNORA29 IDH2 IDH1 CUTA BPGM PI15 ROBO4 RNH1 SLC26A2 SLC26A4 PAICS VTA1 AKR7L
CDH1 CILP2 DOP1B SLC5A8 IGLV3-21 TOM1L1 MPST ALDH7A1 NAPSA ATP6V1A MVP ALB CD9 CD274 DNM1 DNM3 DNM2 CRYAB UPK3A LDHA LDHB CFL2 CFL1 FOLR1 COL4A2
XPNPEP1 XPNPEP2 QPRT CFHR3 H2AC18 H2AC19 SRI PIGR IGKV1-33 IGKV1-39 TALDO1 CRYZ CRYM ATP6V1B1 ATP6V1B2 IGLV2-14 ARHGDIA HBA2 SMPDL3B SMPDL3A VPS4A VPS4B GBE1 CLTC PCOLCE
CPNE9 CPNE1 CPNE7 CPNE6 CPNE5 CPNE4 EEF2 MTHFD1 RAB4A ATP6AP2 SECTM1 GGTLC2 NARS1 TOLLIP NAMPT GGT2P GGT1 GGT6 PTPRS PTPRG PTPRD PTPRJ GGTLC3 APCS LTBP2
AMY1C MLPH DEFB1 RAB11A RAB11B LCAT RDX PARK7 GUSB CLEC3B AMBP VIM AGT HPR HMCN1 ARF3 ARF1 ARF6 ARF5 CD44 GAS6 ACTA1 COL6A3 CKB ICOSLG
ARHGAP1 ANXA11 LDHAL6A HSP90AB1 TRHDE GRB2 ITFG1 CXCL12 PEPD ACP1 ACP2 GLA ACP3 NAAA VAT1 GGACT STXBP2 ADGRG1 GDF15 MYH10 MYH11 PPP2R1A PGD MIF RNPEP
PODXL MC1R SLC9A3 A2M FAH AMY2A AMY2B PCBP2 PCBP3 PCBP1 SEMA3C TOM1 MYOC MYOF EGF SLC12A1 SLC12A3 STK26 STK25 STK24 PSME2 GRHPR TAGLN2 GSS GSR
GSN PABPC1 PABPC3 PGLYRP2 PGLYRP1 SAA4 SAA2 SAA1 ST3GAL6 C9 C3 C2 C7 C6 C5 CP PGA3 PGA4 NUCB1 ARPC3 ARPC2 LAP3 HID1 DDTL PABPC1L2B
PABPC1L2A FRK PACSIN3 H2AC21 H2AC20 FASLG ACE2 LTF PROM1 CNTN1 IQGAP1 ZG16B CST3 GSTT1 MVB12A KL ALDH9A1 DYSF RPS27A LAMA3 LAMA4 LAMA5 ABHD14B BST1 SERPING1
SERPINA1 SERPINA7 TSPAN1 TSPAN6 TSPAN8 THBS4 THBS1 HSP90AA1 RAB3D RAB3B PDCD6IP HSPA6 HSPA4 HSPA8 LIFR GC TTR GCA PROZ NUTF2 SDCBP2 VASN MASP2 VDAC1 NEDD4
TMPRSS2 ANO6 MELTF SLC2A5 CEACAM1 CEACAM5 CEACAM8 KRT84 DPP4 DPP7 GOT2 GOT1 AMY1A AMY1B CNP RHCG ACTA2 HRNR MGAM TPT1 MYH9 CC2D1A CAPN7 CAPN5 CAPN1
TKFC MAN1C1 GM2A GPX3 BGN MYO5C MYO5A PLG ALDOA ALDOC ALDOB CD2AP IGKV3-20 ATRN FBL ITGA1 ITGA3 UFSP1 INKA1 ITGAL ABAT ZNF114 B3GAT3 CALM2 CALM3
CALM1 UPK1A UPK1B PTPN13 MYDGF CHMP3 ENTPD6 LRRC26 MPDU1 GCNT3 ATP5F1C NPC1 RAB3GAP1 SLC36A2 BTG2 PSMB9 PSMB8 PSMB7 PSMB6 PSMB5 PSMB4 PSMB3 PSMB1 VPS13D VPS13C
BEX5 COL14A1 SELENOF TP53I3 RAB33B CHMP4A CHMP4C COBLL1 PPP3CC RPL12 MTCH2 TIAL1 MTARC2 ANKFY1 GHITM FKBP1A ANKRD19P EPB41L2 PCNA ADAM10 HAGH RPL13AP3 CDC37 MPHOSPH8 MGP
ABI1 KRT34 ADCY1 SLC22A2 ACACA MRGPRF BPNT1 CLMP MTM1 SERPINB3 SERPINB5 SERPINB4 ASXL1 HDDC2 HLA-B HLA-A EEF1AKMT1 RAB6A NAPEPLD NAT8 C19orf18 COX5A COX5B TMEM256 TMEM254
SLC35F6 TRMT112 TSPAN15 PDXK PDXP SLK RAPGEF3 POC1B SNRPD3 SNRPD2 PLOD3 NKX6-1 KCTD12 TUBA1C TUBA1B TUBA1A CHMP6 GPC1 GPC3 GPC4 ALDH3A2 PSMD14 PSMD11 PSMD13 PSMD12
MYLK4 EEF1A1 MNDA CALR SPRR3 PFN2 PPA2 PPA1 SPAST PAH DCD THRB RILPL2 LYPD2 CD27 FAT2 FAT1 PSG4 LSM6 GAMT PLCD1 H1-4 H1-5 CKMT1A CKMT1B
BLOC1S1 SLC38A1 AP1S1 FBN1 HNRNPA1 IGLL1 FUT2 SCRIB CTSE CTSF CTSV GLUL TMEM33 ACOT11 ACOT13 MYO15A NACA PDGFC VAV3 FERMT3 SYNGR2 CRKL UBAC1 FXR2 CHCHD3
RPL7A HNMT VWF SPHKAP KIFC3 HS6ST2 PLPBP FCRL4 PDCD1LG2 CHST14 RFNG SCNN1B SCNN1A RUSC2 NAA50 TPPP3 PI3 AMN ARL1 ARL3 ARL2 ARL6 RRM1 TXNL1 IGKV3-15
BBOX1 SLC4A4 SLC4A1 DCTN2 MXRA5 IGSF8 MOB1A MOB1B ITGB3 ITGB2 ITGB4 ITGB7 ITGB6 ITGB8 RAN FGR EXT2 MAOB MESP2 HNRNPL ABCB6 CD58 ANTXR1 MAP4 PTPN23
EPHA10 MSRA PDHB TEKTL1 AARS1 FSHB SIRPA GLTP GATD1 MUC7 RELT COPS8 COPS6 COPS4 IGF2 DYNLL1 CARHSP1 DNASE1L1 SFRP1 EPCAM COL6A2 KLK12 KLK13 KLK14 PLLP
LRRK2 PLA1A SNCG TWSG1 CALB1 TUT4 PTGR1 PTGR2 DST DSP DOCK2 LIN7A LIN7C RPL37A PCDH15 PVR SH3GLB1 MYADM TEKT3 SNED1 KRT6B IL18 EFHD1 AEBP1 MS4A1
VWA2 NIT2 NIT1 MAPK3 MAPK1 ANP32B MUC19 MUC16 MUC13 ZNF420 CCDC180 NEDD8 DAB2 RAB5A RAB29 PNPO RPS26 RPS25 RPS20 RPS28 RPS29 CHMP1A MIEN1 ENTPD5 ENTPD1
KIF3B KIF3A SUCNR1 FAM209A CNTLN CCDC25 UBE2G1 WDR1 ATP6V1E1 CYS1 ALDH3B1 PARD3 MRAS RFC1 ACADSB PFKP PFKM PFKL SSR4 APOC2 APOC1 DOCK10 ARPC5L NIPBL CKAP4
BCL2L2 ITSN2 NEGR1 TREH NPHS1 ARG1 TMED7 TMED4 TMED9 HNRNPC HNRNPD SLC6A13 CD53 CD5L GART GARS1 ATAD2 SCN11A FAM20A FAM20C EEA1 CHID1 AHCTF1 SH3BGRL SERINC5
SERINC1 SERINC2 ST6GAL1 FBP2 LAIR1 SCRN2 TMEM205 SLC6A14 ELAPOR1 TAC3 HPD RPL4 RPL5 RPL3 ITM2C RPL7 APAF1 BPIFB1 VPS29 RARS1 PTGES3 F11 LCN1 BPI DNAJC14
DNAJC13 DNAJC11 EDF1 KIAA0319L DUOX2 ECH1 RAB22A HOGA1 SMIM24 OR11L1 RHOT2 NOX3 CNKSR2 TBC1D15 CACTIN HSPA13 NR2C2AP ICAM3 CXCR4 CLRN3 VNN1 CEP250 PRSS1 PRSS3 KNL1
AQP7 AQP5 RACK1 DARS1 GLRX3 S100A10 S100A13 S100A14 S100A16 TCTN3 SERPINB13 SERPINB12 UBL3 STK10 STK11 KCNMA1 HEATR5B SIT1 PLCG2 PSMD8 PSMD7 PSMD6 PSMD1 PSMD3 PSMD2
NACA3P SPATA31H1 CST4 CST5 PLA2R1 CSTA CRNN TOMM40 TM7SF3 EXTL2 MAN1A2 HDAC11 PIK3IP1 UBE2L3 SLC13A2 SLC13A3 BTN2A2 BTN2A1 PLAT PMM2 XPC PHLDA3 MGRN1 DPT SYPL1
APP IGFBP3 CLIC6 CLIC4 CLIC5 CLIC3 VIL1 OCRL OLR1 ARHGAP23 GALK1 AKR1B10 PKD2 PKD1 CCL28 H3-3B H3-3A CUX2 RAP1B RAP1A TFG RND3 ATP6V0A4 GAL3ST4 SPG11
MARCKS TMEM109 KRT5 MOGS INSR SPTBN5 SPTBN1 CRABP2 RREB1 DUSP23 DUSP26 APOM MAGEF1 ECE1 PITPNA PITPNB JMJD8 APPL1 APPL2 SVIP ZNHIT6 ESAM ERMN ATP5PD ATP5PO
CLPS CPD CPZ KRT17 KRT16 KRT15 KRT14 KRT12 KRT19 KRT18 PKLR TM9SF2 ACAA2 CMTM6 NDUFA13 GNG5 GNG2 FUZ LY75 CTNS KPNA4 KPNA3 B4GALT3 B4GALT5 FCN2
MTCL2 PSMA3 PDCD5 PDCD2 PRNP TMEM59 MGST3 GMDS LSR MCF2 PIP4K2C CZIB DMBT1 CALML3 CALML5 PDGFRB AGRP ACSM1 TRIM23 KMO MYL12B MYL12A ECM1 ABHD6 TWF2
MAPK14 FZD4 ASH1L RPS18P12 PPCS TBC1D21 SLC27A2 AK2 AK1 TBCA ITLN1 SKP1 H3C2 H3C3 H3C1 H3C7 H3C8 H3C4
